Organism: Homo sapiens
Source: Harmonizome dataset GO Biological Process Annotations 2025
Set type: biological process
Association: gene-biological process associations from curated gene annotations
Measurement: association by literature curation

Genes (7):
- INSM1 (INSM transcriptional repressor 1)
- NEUROD1 (neuronal differentiation 1)
- PAX4 (paired box 4)
- PAX6 (paired box 6)
- PDHX (pyruvate dehydrogenase complex component X)
- RAB4A-AS1 (RAB4A antisense RNA 1)
- RFX6 (regulatory factor X6)

Gene set: enteroendocrine cell differentiation
The process in which a relatively unspecialized cell acquires specialized structural and/or functional features of an enteroendocrine cell. Enteroendocrine cells are hormonally active epithelial cells in the gut that constitute the diffuse neuroendocrine system. (Gene Ontology, GO_0035883)
Link: http://amigo.geneontology.org/amigo/term/GO:0035883
